Bacterial_chemotaxis iModulon
Bradyrhizobium diazoefficiens USDA 110, iModulonDB, dataset modulome

Regulator: Bacterial_chemotaxis
Function: Multiple stress related response
Category: Stress
Method: independent component analysis of an RNA expression compendium
Expression variance explained: 2.11%

Member genes:
- bll6799
- bsr0398
- bsl5083
- blr2344
- blr4352
- bll0882
- bsl4152
- blr3880
- bll7340
- bll0665
- bsr1550
- blr3881
- blr3943
- bll5679
- blr2341
- bll5842
- bll7062
- blr2346
- blr2342
- bll6178
- bll4664
- bll7229
- bll2784
- bll1204
- bll2340
- bll2509
- bll3041
- bsr6782
- blr2343
- bll1532
- bll2301
- bll3070
- blr5568
- bll3736
- blr2347
- bll5194
- bll7469
- bll4327
- blr3071
- bsl7784
- blr3129
- blr0012
- blr3110
- bll4326
- bll6608
- blr2349
- blr7530
- bll1470
- blr2472
- blr1443
- bll3112
- blr3560
- bll1441
- bll0659
- blr3072
- bsl4407
- blr5517
- bll5845
- blr2548
- bll1203
- blr2350
- bll3738
- bll3789
- bll1438
- blr2547
- blr2196
- blr7140
- bll1434
- blr7001
- blr2539
- blr2625
- blr8042
- bll5843
- bll1439
- bll1804
- bll5635
- bll0327
- bll7529
- blr2348
- bll5193
- bll8057
- blr3123
- blr8135
- bsr0959
- bll0167
- bll1533
- bll1437
- blr4675
- blr3366
- bll5817
- blr8130
- bll7406
- bll1435
- bll1155
- blr2345
- bsl3737
- bll4196
- bll8156
- bll6609
- blr3362
- bll4376
- blr2194
- blr3879
- blr0663
- bll0755
- bll1083
- blr1433
- blr3800
- blr7142
- blr5518
- bll1436
- blr4973
- bll0326
- bll6603
- bll0666
- blr2931
- bll0667
- bll7745
- bll0664
- bll5519
- bll0910
- bll6597
- bll6596
- bll4972
- blr3801
- bll7107
- bll0096
- bsr6686
- bll6610
- bll7574
- bll7954
- blr7173
- bll4688
- blr7685
- blr0446
- blr0835
- bll5250
- blr2192
- bll4323
- blr0562
- bll0660
- bll4743
- bll6625
- blr2195
- bll4786
- blr3367
- blr4592
- blr2506
- bll1440
- bll7405
- blr4971
- blr0767
- bll6598
- bll3075
- bll0553
- bll5844
- blr0475
- blr3076
- blr7684
- bsr5487
- blr2507
- blr7852
- blr1881
